Rachischisis
Homo sapiens, DisGeNET, curated associations

UMLS: C0266508
Class: Congenital Abnormality

Associated genes (12):
- CFL1 (cofilin 1): score 0.30; CTD; 1 papers
- CHKA (choline kinase alpha): score 0.30; CTD; 1 papers
- FGFR2 (fibroblast growth factor receptor 2): score 0.30; CTD; 1 papers
- MTHFR (methylenetetrahydrofolate reductase): score 0.30; CTD; 1 papers
- PAX3 (paired box 3): score 0.30; CTD; 4 papers
- PCMT1 (protein-L-isoaspartate (D-aspartate) O-methyltransferase): score 0.30; CTD; 1 papers
- PCYT1A (phosphate cytidylyltransferase 1A, choline): score 0.30; CTD; 1 papers
- PDGFRA (platelet derived growth factor receptor alpha): score 0.30; CTD; 1 papers
- PON1 (paraoxonase 1): score 0.30; CTD; 1 papers
- CCL2 (C-C motif chemokine ligand 2): score 0.30; CTD; 1 papers
- TXN2 (thioredoxin 2): score 0.30; CTD; 1 papers
- VANGL2 (VANGL planar cell polarity protein 2): score 0.30; CTD; 1 papers
